JAK3 INHIBITOR 34
Homo sapiens, DGIdb

Targets (4):
- JAK1 (Janus kinase 1): inhibitor; GuideToPharmacology
- JAK2 (Janus kinase 2): inhibitor; GuideToPharmacology
- JAK3 (Janus kinase 3): inhibitor; GuideToPharmacology
- TYK2 (tyrosine kinase 2): inhibitor; GuideToPharmacology
